Organism: Mus musculus
Source: Gene Ontology annotations
Aspect: biological process
Evidence codes: IEA electronic annotation; ISO sequence orthology

Genes annotated directly (2):
- Rpl23 (ribosomal protein L23): involved in, IEA; ISO
- Myc (Myc proto-oncogene, bHLH transcription factor): involved in, ISO

Further genes annotated to more specific terms (22):
- Grwd1 (glutamate-rich WD repeat containing 1)
- Mpo (myeloperoxidase)
- Supt16 (SPT16, facilitates chromatin remodeling subunit)
- Arid1a (AT-rich interaction domain 1A)
- Smarcd2 (SWI/SNF related BAF chromatin remodeling complex subunit D2)
- Fignl1 (fidgetin-like 1)
- Smarcd3 (SWI/SNF related BAF chromatin remodeling complex subunit D3)
- Ssrp1 (structure specific recognition protein 1)
- Firrm (FIGNL1 interacting regulator of recombination and mitosis)
- Smarce1 (SWI/SNF related BAF chromatin remodeling complex subunit E1)
- H2bc1 (H2B clustered histone 1)
- Smarcc1 (SWI/SNF related BAF chromatin remodeling complex subunit C1)
- Arid2 (AT-rich interaction domain 2)
- Atad2b (ATPase family, AAA domain containing 2B)
- Smarcd1 (SWI/SNF related BAF chromatin remodeling complex subunit D1)
- Smarca4 (SWI/SNF related, matrix associated, actin dependent regulator of chromatin, subfamily a, member 4)
- Smarcb1 (SWI/SNF related BAF chromatin remodeling complex subunit B1)
- Smarcc2 (SWI/SNF related BAF chromatin remodeling complex subunit C2)
- H2ac25 (H2A clustered histone 25)
- Tnp1 (transition protein 1)
- Atad2 (ATPase family, AAA domain containing 2)
- Cebpg (CCAAT/enhancer binding protein gamma)

GO term: protein-DNA complex disassembly
The disaggregation of a protein-DNA complex into its constituent components.
Identifier: GO:0032986
Synonyms: DNA-protein complex disassembly
Parent terms: is a protein-containing complex disassembly; is a protein-DNA complex organization
Child terms with annotated genes: nucleosome disassembly (20); DNA recombinase disassembly (2)
